Transcription factor: MYBL2 (MYB proto-oncogene like 2)
Species: Homo sapiens
Database: TransmiR v3, ChIP-seq

Level 1: binding at a predicted promoter (152):
hsa-let-7a-1, hsa-let-7d, hsa-let-7f-1, hsa-mir-101-2, hsa-mir-10392, hsa-mir-10393, hsa-mir-10394, hsa-mir-10395, hsa-mir-10396a, hsa-mir-103a-1, hsa-mir-10401, hsa-mir-107, hsa-mir-1179, hsa-mir-1185-1, hsa-mir-1185-2, hsa-mir-12128, hsa-mir-12133, hsa-mir-12136, hsa-mir-1227, hsa-mir-1234, hsa-mir-1243, hsa-mir-1271, hsa-mir-128-1, hsa-mir-1284, hsa-mir-129-2,
hsa-mir-1293, hsa-mir-1302-10, hsa-mir-1302-3, hsa-mir-146a, hsa-mir-146b, hsa-mir-153-1, hsa-mir-153-2, hsa-mir-15a, hsa-mir-16-1, hsa-mir-197, hsa-mir-205, hsa-mir-22, hsa-mir-2355, hsa-mir-2467, hsa-mir-3124, hsa-mir-3137, hsa-mir-3138, hsa-mir-3139, hsa-mir-3142, hsa-mir-3143, hsa-mir-3145, hsa-mir-3150b, hsa-mir-3155a, hsa-mir-3159, hsa-mir-3180-2,
hsa-mir-3184, hsa-mir-3188, hsa-mir-3202-2, hsa-mir-3605, hsa-mir-3613, hsa-mir-3648-1, hsa-mir-3648-2, hsa-mir-3664, hsa-mir-3675, hsa-mir-3678, hsa-mir-3680-2, hsa-mir-381, hsa-mir-3928, hsa-mir-3940, hsa-mir-4429, hsa-mir-4437, hsa-mir-4440, hsa-mir-4441, hsa-mir-4466, hsa-mir-4486, hsa-mir-4498, hsa-mir-4503, hsa-mir-4514, hsa-mir-4521, hsa-mir-4522,
hsa-mir-4530, hsa-mir-4638, hsa-mir-4660, hsa-mir-4667, hsa-mir-4678, hsa-mir-4696, hsa-mir-4726, hsa-mir-4728, hsa-mir-4734, hsa-mir-4746, hsa-mir-4747, hsa-mir-4750, hsa-mir-4751, hsa-mir-4754, hsa-mir-4779, hsa-mir-4784, hsa-mir-4793, hsa-mir-487b, hsa-mir-5004, hsa-mir-5087, hsa-mir-5093, hsa-mir-5188, hsa-mir-5194, hsa-mir-539, hsa-mir-544a,
hsa-mir-550a-2, hsa-mir-558, hsa-mir-5584, hsa-mir-564, hsa-mir-5693, hsa-mir-5696, hsa-mir-5702, hsa-mir-5707, hsa-mir-595, hsa-mir-606, hsa-mir-6073, hsa-mir-6079, hsa-mir-608, hsa-mir-6132, hsa-mir-626, hsa-mir-639, hsa-mir-642a, hsa-mir-6511a-2, hsa-mir-6513, hsa-mir-6529, hsa-mir-655, hsa-mir-659, hsa-mir-664b, hsa-mir-670, hsa-mir-671,
hsa-mir-6724-1, hsa-mir-6724-2, hsa-mir-6724-3, hsa-mir-6724-4, hsa-mir-6730, hsa-mir-6753, hsa-mir-6770-2, hsa-mir-6775, hsa-mir-6779, hsa-mir-6784, hsa-mir-6789, hsa-mir-6799, hsa-mir-6810, hsa-mir-6859-2, hsa-mir-7-1, hsa-mir-7-2, hsa-mir-7-3, hsa-mir-7152, hsa-mir-7161, hsa-mir-760, hsa-mir-7845, hsa-mir-7850, hsa-mir-8072, hsa-mir-8082, hsa-mir-8089,
hsa-mir-885, hsa-mir-889

Level 2: binding at a promoter supported by high-throughput data (214):
hsa-let-7i, hsa-mir-106b, hsa-mir-1178, hsa-mir-1236, hsa-mir-1248, hsa-mir-1254-1, hsa-mir-1255b-2, hsa-mir-1256, hsa-mir-1266, hsa-mir-1278, hsa-mir-1291, hsa-mir-1292, hsa-mir-1304, hsa-mir-1306, hsa-mir-1307, hsa-mir-130b, hsa-mir-1539, hsa-mir-15b, hsa-mir-16-2, hsa-mir-181a-2, hsa-mir-181b-2, hsa-mir-1825, hsa-mir-1909, hsa-mir-191, hsa-mir-1914,
hsa-mir-21, hsa-mir-2277, hsa-mir-25, hsa-mir-26a-2, hsa-mir-2909, hsa-mir-301a, hsa-mir-301b, hsa-mir-3064, hsa-mir-30b, hsa-mir-30c-1, hsa-mir-30d, hsa-mir-30e, hsa-mir-3115, hsa-mir-3121, hsa-mir-3122, hsa-mir-3128, hsa-mir-3130-2, hsa-mir-3144, hsa-mir-3153, hsa-mir-3157, hsa-mir-3163, hsa-mir-3165, hsa-mir-3176, hsa-mir-3192, hsa-mir-3193,
hsa-mir-3198-2, hsa-mir-32, hsa-mir-320a, hsa-mir-320b-2, hsa-mir-324, hsa-mir-3607, hsa-mir-3610, hsa-mir-3611, hsa-mir-3618, hsa-mir-3651, hsa-mir-3652, hsa-mir-3655, hsa-mir-3662, hsa-mir-3677, hsa-mir-3917, hsa-mir-3939, hsa-mir-3944, hsa-mir-423, hsa-mir-425, hsa-mir-4258, hsa-mir-4263, hsa-mir-4326, hsa-mir-4435-1, hsa-mir-4438, hsa-mir-4459,
hsa-mir-4461, hsa-mir-4470, hsa-mir-4485, hsa-mir-4506, hsa-mir-4512, hsa-mir-4515, hsa-mir-4517, hsa-mir-4523, hsa-mir-454, hsa-mir-4639, hsa-mir-4642, hsa-mir-4644, hsa-mir-4646, hsa-mir-4651, hsa-mir-4655, hsa-mir-4657, hsa-mir-4659a, hsa-mir-4666a, hsa-mir-4706, hsa-mir-4707, hsa-mir-4720, hsa-mir-4721, hsa-mir-4723, hsa-mir-4727, hsa-mir-4738,
hsa-mir-4741, hsa-mir-4744, hsa-mir-4745, hsa-mir-4748, hsa-mir-4771-2, hsa-mir-4773-1, hsa-mir-4781, hsa-mir-4786, hsa-mir-484, hsa-mir-499a, hsa-mir-5001, hsa-mir-5003, hsa-mir-5009, hsa-mir-5047, hsa-mir-5089, hsa-mir-5091, hsa-mir-5094, hsa-mir-544b, hsa-mir-548al, hsa-mir-548d-1, hsa-mir-548l, hsa-mir-548u, hsa-mir-5582, hsa-mir-5587, hsa-mir-562,
hsa-mir-5695, hsa-mir-5697, hsa-mir-5706, hsa-mir-578, hsa-mir-580, hsa-mir-581, hsa-mir-588, hsa-mir-597, hsa-mir-6070, hsa-mir-609, hsa-mir-612, hsa-mir-6125, hsa-mir-613, hsa-mir-630, hsa-mir-636, hsa-mir-638, hsa-mir-647, hsa-mir-648, hsa-mir-6506, hsa-mir-6512, hsa-mir-6514, hsa-mir-6515, hsa-mir-6516, hsa-mir-658, hsa-mir-6733,
hsa-mir-6735, hsa-mir-6743, hsa-mir-6747, hsa-mir-6748, hsa-mir-6752, hsa-mir-6755, hsa-mir-6758, hsa-mir-6759, hsa-mir-6766, hsa-mir-6767, hsa-mir-6769a, hsa-mir-6783, hsa-mir-6785, hsa-mir-6793, hsa-mir-6797, hsa-mir-6798, hsa-mir-6802, hsa-mir-6803, hsa-mir-6804, hsa-mir-6806, hsa-mir-6807, hsa-mir-6812, hsa-mir-6816, hsa-mir-6817, hsa-mir-6821,
hsa-mir-6832, hsa-mir-6834, hsa-mir-6837, hsa-mir-6840, hsa-mir-6844, hsa-mir-6848, hsa-mir-6849, hsa-mir-6850, hsa-mir-6851, hsa-mir-6856, hsa-mir-6859-3, hsa-mir-6862-1, hsa-mir-6862-2, hsa-mir-6873, hsa-mir-6877, hsa-mir-6878, hsa-mir-6884, hsa-mir-6886, hsa-mir-6889, hsa-mir-6890, hsa-mir-6893, hsa-mir-7111, hsa-mir-761, hsa-mir-762, hsa-mir-765,
hsa-mir-769, hsa-mir-7705, hsa-mir-7851, hsa-mir-7974, hsa-mir-8055, hsa-mir-877, hsa-mir-92b, hsa-mir-93, hsa-mir-933, hsa-mir-937, hsa-mir-939, hsa-mir-940, hsa-mir-942, hsa-mir-943
